Organism: Homo sapiens
Source: Enrichr library GTEx Tissues V8 2023
Set type: genes expressed above or below average in a tissue or tissue sample
Resource: https://gtexportal.org/home/

Up-regulated or higher (100):
SYT17 MAP1A DEAF1 NRG3 STUM ASIC2 NANOS3 AK5 WSB2 KCTD16 MAP2 KCNC2 LIMK1 SLC17A7 DOK6 SNCA SYN2 OR8K5 OR5H15 VAMP2 SERPINI1 ELFN2 RAB6B SULT4A1 PGM2L1
CHN1 C1QL3 PHF24 SLIT1 GABRA3 CALM3 NXPH2 DLX1 GDAP1L1 CREG2 TAGLN3 MEIS3 C1orf216 HSD11B1L SCN3B STX1A C2CD4C DRD5 SYT1 TFPT TMEM132D GDA DPF1 SYN1 ZDHHC22
PTER RGS4 LMO4 OSTN PDXP SNCB RAPGEF4 KIF3C HS3ST4 SMIM10L2B ENC1 SLC39A12 TTC9B MLLT11 FAM163B SLC35F1 CACNG3 SHC3 NRSN1 GNG3 KCNAB2 SYP ADGRA1 SLC25A22 GALNT8
OLFM1 SHANK1 NPTXR FAM81A MAGED4 RGR ERC2 OR4S2 NAPB YWHAH PACSIN1 LINGO1 MPPED1 GRIN3A GAP43 KCNN1 CAMK2A MAPK8IP2 CAMK2N1 GAD1 IDS FEZF2 CLEC2L DPP10 CCK

Gene list: Brain - Anterior Cingulate Cortex (BA24) Female 50-59
